Relations of Homo sapiens MMP25 in curated interaction databases, through Pathway Commons

MMP25 interacts with CD177 (IntAct) [PMID 21193407]; CLU (BioGRID/HPRD) [PMID 12860995]; DDX39A (BioGRID) [PMID 32393512]; MEOX2 (BioGRID) [PMID 32296183]; MMP2 (HPRD) [PMID 8663332].